Organism: Homo sapiens
Source: miEAA, miRPathDB GO Biological process mature

microRNAs (2):
hsa-miR-4495, hsa-miR-296-5p

microRNA set: negative regulation of blood vessel endothelial cell proliferation involved in sprouting angiogenesis
